Organism: Drosophila melanogaster
Source: Gene Ontology annotations
Aspect: cellular component
Evidence codes: IBA biological aspect of ancestor; IEA electronic annotation

Genes annotated directly (5):
- COX7A (Cytochrome c oxidase subunit 7A): part of, IBA
- ATPsynCF6 (ATP synthase, coupling factor 6): part of, IEA
- ATPsynCF6L (ATP synthase, coupling factor 6-like): part of, IEA
- COX7AL2 (Cytochrome c oxidase subunit 7A-like 2): part of, IBA
- COX7AL (Cytochrome c oxidase subunit 7A-like): part of, IBA

Further genes annotated to more specific terms (115):
- COX7C (Cytochrome c oxidase subunit 7C)
- sun (stunted)
- ND-MLRQ (NADH dehydrogenase (ubiquinone) MLRQ subunit)
- mt:CoI (mitochondrial Cytochrome c oxidase subunit I)
- ND-51L1 (NADH dehydrogenase (ubiquinone) 51 kDa subunit-like 1)
- COX4L (Cytochrome c oxidase subunit 4-like)
- NdufV3 (NADH:ubiquinone oxidoreductase subunit V3)
- ND-20 (NADH dehydrogenase (ubiquinone) 20 kDa subunit)
- ATPsynbetaL (ATP synthase, beta subunit-like)
- ND-B8 (NADH dehydrogenase (ubiquinone) B8 subunit)
- ATPsynD (ATP synthase, subunit D)
- COX6B (Cytochrome c oxidase subunit 6B)
- ATPsynC (ATP synthase, subunit C)
- SdhC (Succinate dehydrogenase, subunit C)
- ATPsyngamma (ATP synthase, gamma subunit)
- UQCR-C2 (Ubiquinol-cytochrome c reductase core protein 2)
- CG40472 (uncharacterized protein)
- ND-42 (NADH dehydrogenase (ubiquinone) 42 kDa subunit)
- UQCR-6.4L (Ubiquinol-cytochrome c reductase 6.4 kDa subunit-like)
- ND-18 (NADH dehydrogenase (ubiquinone) 18 kDa subunit)
- COX4 (Cytochrome c oxidase subunit 4)
- mt:ND4
- ND-MNLL (NADH dehydrogenase (ubiquinone) MNLL subunit)
- ATPsynGL (ATP synthase, subunit G-like)
- ND-B14.5B (NADH dehydrogenase (ubiquinone) B14.5 B subunit)
- ND-AGGG (NADH dehydrogenase (ubiquinone) AGGG subunit)
- ND-ASHI (NADH dehydrogenase (ubiquinone) ASHI subunit)
- ATPsynO (ATP synthase, oligomycin sensitivity conferring protein)
- COX5BL (Cytochrome c oxidase subunit 5B-like)
- COX7CL (Cytochrome c oxidase subunit 7C-like)
- ND-75 (NADH dehydrogenase (ubiquinone) 75 kDa subunit)
- Cyt-c1L (Cytochrome c1-like)
- ND-19 (NADH dehydrogenase (ubiquinone) 19 kDa subunit)
- ND-B14.7 (NADH dehydrogenase (ubiquinone) B14.7 subunit)
- ND-13B (NADH dehydrogenase (ubiquinone) 13 kDa B subunit)
- SdhCL (Succinate dehydrogenase, subunit C-like)
- CG15459 (uncharacterized protein)
- cype (cyclope)
- ND-B17 (NADH dehydrogenase (ubiquinone) B17 subunit)
- mt:ND3
- ND-49L (NADH dehydrogenase (ubiquinone) 49 kDa subunit-like)
- SdhA (Succinate dehydrogenase, subunit A (flavoprotein))
- blw (bellwether)
- levy (levy)
- ND-49 (NADH dehydrogenase (ubiquinone) 49 kDa subunit)
- UQCR-Q (Ubiquinol-cytochrome c reductase ubiquinone-binding protein)
- ATPsynE (ATP synthase, subunit E)
- CG11815 (uncharacterized protein)
- ND-MWFE (NADH dehydrogenase (ubiquinone) MWFE subunit)
- ND-23 (NADH dehydrogenase (ubiquinone) 23 kDa subunit)
- CG17300 (uncharacterized protein)
- ND-B16.6 (NADH dehydrogenase (ubiquinone) B16.6 subunit)
- UQCR-C1 (Ubiquinol-cytochrome c reductase core protein 1)
- mt:ND2
- ATPsynB (ATP synthase, subunit B)
- ND-20L (NADH dehydrogenase (ubiquinone) 20 kDa subunit-like)
- ND-51 (NADH dehydrogenase (ubiquinone) 51 kDa subunit)
- ND-51L2 (NADH dehydrogenase (ubiquinone) 51 kDa subunit-like 2)
- knon (knotted onions)
- Cyt-c1 (Cytochrome c1)
- COX5B (Cytochrome c oxidase subunit 5B)
- mt:ATPase8 (mitochondrial ATPase subunit 8)
- UQCR-14 (Ubiquinol-cytochrome c reductase 14 kDa subunit)
- ND-15 (NADH dehydrogenase (ubiquinone) 15 kDa subunit)
- ND-24L (NADH dehydrogenase (ubiquinone) 24 kDa subunit-like)
- SdhAL (Succinate dehydrogenase, subunit A (flavoprotein)-like)
- ND-B14.5AL (NADH dehydrogenase (ubiquinone) B14.5 A subunit-like)
- NP15.6 (NP15.6)
- COX8 (Cytochrome c oxidase subunit 8)
- CG12464 (uncharacterized protein)
- SdhB (Succinate dehydrogenase, subunit B (iron-sulfur))
- Neb-cGP (Neb-cGP)
- UQCR-14L (Ubiquinol-cytochrome c reductase 14 kDa subunit-like)
- COX6AL (Cytochrome c oxidase subunit 6A-like)
- ND-B18 (NADH dehydrogenase (ubiquinone) B18 subunit)
- ND-PDSW (NADH dehydrogenase (ubiquinone) PDSW subunit)
- UQCR-11 (Ubiquinol-cytochrome c reductase 11 kDa subunit)
- mt:ND1
- ND-30 (NADH dehydrogenase (ubiquinone) 30 kDa subunit)
- ND-B15 (NADH dehydrogenase (ubiquinone) B15 subunit)
- ND-B22 (NADH dehydrogenase (ubiquinone) B22 subunit)
- UQCR-11L (Ubiquinol-cytochrome c reductase 11 kDa subunit-like)
- ND-SGDH (NADH dehydrogenase (ubiquinone) SGDH subunit)
- COX7B (Cytochrome c oxidase subunit 7B)
- mt:ND5
- ND-13A (NADH dehydrogenase (ubiquinone) 13 kDa A subunit)
- ND-24 (NADH dehydrogenase (ubiquinone) 24 kDa subunit)
- ND-B14 (NADH dehydrogenase (ubiquinone) B14 subunit)
- NdufA3 (NADH:ubiquinone oxidoreductase subunit A3)
- ND-B17.2 (NADH dehydrogenase (ubiquinone) B17.2 subunit)
- mt:CoIII (mitochondrial Cytochrome c oxidase subunit III)
- ND-39 (NADH dehydrogenase (ubiquinone) 39 kDa subunit)
- ND-B14.5A (NADH dehydrogenase (ubiquinone) B14.5 A subunit)
- mt:CoII (mitochondrial Cytochrome c oxidase subunit II)
- CG15458 (uncharacterized protein)
- COX5A (Cytochrome c oxidase subunit 5A)
- mt:Cyt-b (mitochondrial Cytochrome b)
- ATPsyndelta (ATP synthase, delta subunit)
- ATPsynbeta (ATP synthase, beta subunit)
- SdhBL (Succinate dehydrogenase, subunit B (iron-sulfur)-like)
- RFeSP (Rieske iron-sulfur protein)
- mt:ND6
- CG43346 (uncharacterized protein)
- ATPsynG (ATP synthase, subunit G)
- ATPsynepsilonL (ATP synthase, epsilon subunit-like)
- UQCR-6.4 (Ubiquinol-cytochrome c reductase 6.4 kDa subunit)
- ND-B12 (NADH dehydrogenase (ubiquinone) B12 subunit)
- COX6AL2 (Cytochrome c oxidase subunit 6A-like 2)
- SdhD (Succinate dehydrogenase, subunit D)
- mt:ATPase6 (mitochondrial ATPase subunit 6)
- ox (oxen)
- ND-ACP (NADH dehydrogenase (ubiquinone) acyl carrier protein)
- COX6CL (Cytochrome c oxidase subunit 6C-like)
- ATPsynF (ATP synthase, subunit F)
- mt:ND4L

GO term: respiratory chain complex
Any protein complex that is part of a respiratory chain.
Identifier: GO:0098803
Synonyms: respirasome
Parent terms: is a protein-containing complex
Child terms with annotated genes: proton-transporting ATP synthase complex (24); respiratory chain complex I (53); respiratory chain complex II (succinate dehydrogenase) (7); respiratory chain complex III (14); respiratory chain complex IV (22)
